GO term: MCM8-MCM9 complex
Species: Macaca mulatta
Database: Gene Ontology annotations
Description: A hexameric protein complex composed of MCM8 and MCM9 and involved in homologous recombination repair following DNA interstrand cross-links.
Identifier: GO:0097362
Parent terms: is a MCM complex
Aspect: cellular component
Evidence codes: IEA electronic annotation

Genes annotated directly (2):
- MCM9 (minichromosome maintenance 9 homologous recombination repair factor): part of, IEA
- MCM8 (minichromosome maintenance 8 homologous recombination repair factor): part of, IEA
